RISC-loading complex (GO:0070578)
Mus musculus, miEAA, GO Annotations indirect mature

microRNAs (36):
mmu-let-7b-5p, mmu-miR-106a-5p, mmu-miR-106b-5p, mmu-miR-1197-3p, mmu-miR-124-5p, mmu-miR-125b-5p, mmu-miR-1264-3p, mmu-miR-136-5p, mmu-miR-149-5p, mmu-miR-15a-5p, mmu-miR-17-5p, mmu-miR-181a-5p, mmu-miR-1955-3p, mmu-miR-20a-5p, mmu-miR-20b-5p, mmu-miR-223-3p, mmu-miR-297a-5p, mmu-miR-29a-3p, mmu-miR-3057-3p, mmu-miR-3064-5p, mmu-miR-3083-5p, mmu-miR-3085-3p, mmu-miR-3095-3p, mmu-miR-340-5p, mmu-miR-3473b,
mmu-miR-466q, mmu-miR-5101, mmu-miR-5126, mmu-miR-541-5p, mmu-miR-542-3p, mmu-miR-544-5p, mmu-miR-669b-5p, mmu-miR-672-5p, mmu-miR-677-5p, mmu-miR-802-5p, mmu-miR-93-5p
